Organism: Bos taurus
Source: Gene Ontology annotations
Aspect: biological process
Evidence codes: IEA electronic annotation

Genes annotated directly (3):
- SPHK2 (sphingosine kinase 2): involved in, IEA
- MAP4K1 (mitogen-activated protein kinase kinase kinase kinase 1): involved in, IEA
- ADAM15 (ADAM metallopeptidase domain 15): involved in, IEA

GO term: cellular response to phorbol 13-acetate 12-myristate
Any process that results in a change in state or activity of a cell (in terms of movement, secretion, enzyme production, gene expression, etc.) as a result of a phorbol 13-acetate 12-myristate stimulus.
Identifier: GO:1904628
Synonyms: cellular response to phorbol 12-tetradecanoate 13-acetate; cellular response to response to PMA; cellular response to tetradecanoylphorbol acetate; cellular response to TPA
Parent terms: is a cellular response to lipid; is a cellular response to alcohol; is a cellular response to ketone; is a response to phorbol 13-acetate 12-myristate
